# Alcohol dehydrogenase superfamily, zinc-type

Organism: Homo sapiens
Source: Harmonizome dataset InterPro Predicted Protein Domain Annotations
Set type: protein domain
Association: protein-protein domain associations by sequence similarity to domain signatures
Measurement: association by computational motif search

Genes (19):
- ADH1A (alcohol dehydrogenase 1A (class I), alpha polypeptide)
- ADH1B (alcohol dehydrogenase 1B (class I), beta polypeptide)
- ADH1C (alcohol dehydrogenase 1C (class I), gamma polypeptide)
- ADH4 (alcohol dehydrogenase 4 (class II), pi polypeptide)
- ADH5 (alcohol dehydrogenase 5 (class III), chi polypeptide)
- ADH6 (alcohol dehydrogenase 6 (class V))
- ADH7 (alcohol dehydrogenase 7 (class IV), mu or sigma polypeptide)
- CRYZ (crystallin zeta)
- CRYZL1 (crystallin zeta like 1)
- MECR (mitochondrial trans-2-enoyl-CoA reductase)
- ODR4 (odr-4 GPCR localization factor homolog)
- PTGR1 (prostaglandin reductase 1)
- PTGR2 (prostaglandin reductase 2)
- PTGR3 (prostaglandin reductase 3)
- RTN4IP1 (reticulon 4 interacting protein 1)
- SORD (sorbitol dehydrogenase)
- TP53I3 (tumor protein p53 inducible protein 3)
- VAT1 (vesicle amine transport 1)
- VAT1L (vesicle amine transport 1 like)

Link: https://www.ebi.ac.uk/interpro/entry/IPR002085
